Organism: Homo sapiens
Source: SignatureDB (Staudt laboratory)

Genes (115):
- ABLIM1
- ACTN1
- JAML
- ANK3
- ANKRD55
- BAG3
- BTLA
- BTN3A3
- ARMH1
- TLDC2
- NDNF
- CACHD1
- CAMSAP2
- CCR7
- CD27
- CD44
- CD55
- CHST15
- CISH
- CLDN1
- CLEC2D
- COTL1
- CTSL
- CYLD
- CYTIP
- DDX60
- DENND2D
- DHRS3
- EMP3
- EPAS1
- LINC00869
- FOXO1
- GALNT11
- GBP1
- GBP2
- GIMAP1
- GIMAP4
- GIMAP5
- GIMAP7
- GIMAP8
- GOLGA8A
- GPR171
- GPR183
- GPR65
- GSTA4
- HCP5
- HLA-A
- HLA-B
- HLA-C
- HLA-E
- HLA-F
- HPGD
- HTR2B
- IFI44
- IFI44L
- IFIT1
- IFITM1
- IL2RB
- IL4R
- IL6R
- IL6ST
- IRAK2
- KLF10
- KLF2
- LAYN
- LDLRAP1
- LOC100507703
- LOC642441
- LOC728855
- LPAR6
- LRRN3
- MAN1C1
- MAP3K1
- NDFIP1
- NELL2
- NFATC2
- NLRC5
- OPN3
- OXNAD1
- PDE4D
- PDE4DIP
- PIK3IP1
- PMEPA1
- PRKCA
- PTCH1
- PTPRJ
- RCAN3
- RGS12
- RSAD2
- S1PR1
- SAMD3
- SAMHD1
- SCML1
- SCN3A
- SELL
- SEMA4C
- PRAG1
- SH3YL1
- SIRPG
- SLC2A3
- SMAD3
- SPRY2
- ST6GAL1
- STAT1
- STK17A
- SYTL2
- TBC1D4
- TKTL1
- TMSB10
- TNFRSF1B
- TNFRSF25
- TNFSF10
- TUBA4A
- VCL
- XAF1

Gene list: THYMIC SP CD4 TCELL GT THYMIC DP TCELL
